# mesenchymal cell development (GO:0014031)

Organism: Homo sapiens
Source: miEAA, GO Annotations indirect mature

microRNAs (251):
hsa-miR-34a-5p, hsa-miR-627-3p, hsa-miR-30d-5p, hsa-miR-143-5p, hsa-miR-4796-3p, hsa-miR-497-5p, hsa-miR-452-5p, hsa-miR-302d-5p, hsa-miR-135b-5p, hsa-miR-1827, hsa-miR-2276-3p, hsa-miR-6835-3p, hsa-miR-4728-3p, hsa-miR-208b-5p, hsa-miR-5701, hsa-miR-4693-5p, hsa-miR-940, hsa-miR-3153, hsa-miR-668-5p, hsa-miR-5685, hsa-miR-500a-5p, hsa-miR-4436b-5p, hsa-miR-4779, hsa-miR-548e-5p, hsa-miR-107,
hsa-miR-4430, hsa-miR-665, hsa-miR-6833-5p, hsa-miR-376b-5p, hsa-miR-6761-3p, hsa-miR-4485-5p, hsa-miR-4477a, hsa-miR-1207-5p, hsa-miR-6892-3p, hsa-miR-4452, hsa-miR-24-3p, hsa-miR-208a-5p, hsa-miR-6840-3p, hsa-miR-146a-5p, hsa-miR-93-5p, hsa-miR-6809-5p, hsa-miR-200b-3p, hsa-miR-448, hsa-miR-374a-5p, hsa-miR-877-5p, hsa-miR-7156-3p, hsa-miR-892c-3p, hsa-miR-183-3p, hsa-miR-943, hsa-miR-3175,
hsa-miR-4279, hsa-miR-6893-5p, hsa-miR-1307-3p, hsa-miR-125a-3p, hsa-miR-450a-1-3p, hsa-miR-15b-5p, hsa-miR-5011-5p, hsa-miR-30a-5p, hsa-miR-639, hsa-miR-1277-3p, hsa-miR-4469, hsa-miR-34c-5p, hsa-miR-495-3p, hsa-miR-4748, hsa-miR-93-3p, hsa-miR-605-3p, hsa-miR-6857-3p, hsa-miR-129-5p, hsa-miR-6895-5p, hsa-miR-5694, hsa-miR-6758-5p, hsa-miR-935, hsa-miR-5698, hsa-miR-5688, hsa-miR-4676-3p,
hsa-miR-3122, hsa-miR-4439, hsa-miR-302b-5p, hsa-miR-193b-3p, hsa-miR-329-5p, hsa-miR-302c-5p, hsa-miR-4537, hsa-miR-9-5p, hsa-miR-34b-3p, hsa-miR-6764-5p, hsa-miR-655-5p, hsa-miR-335-5p, hsa-miR-204-5p, hsa-miR-23b-3p, hsa-miR-15a-5p, hsa-miR-6808-5p, hsa-miR-6884-5p, hsa-miR-339-3p, hsa-miR-7151-3p, hsa-miR-1909-3p, hsa-miR-200c-3p, hsa-miR-3691-5p, hsa-miR-195-5p, hsa-miR-138-5p, hsa-miR-4695-3p,
hsa-miR-4471, hsa-miR-4782-3p, hsa-miR-887-5p, hsa-miR-424-5p, hsa-miR-4772-3p, hsa-miR-548at-5p, hsa-miR-219b-3p, hsa-miR-6838-5p, hsa-miR-6512-5p, hsa-miR-519d-3p, hsa-miR-483-5p, hsa-miR-561-3p, hsa-miR-302f, hsa-miR-922, hsa-miR-4752, hsa-miR-3136-5p, hsa-miR-324-5p, hsa-miR-1292-5p, hsa-miR-6830-5p, hsa-miR-326, hsa-miR-6499-3p, hsa-miR-6880-3p, hsa-miR-214-3p, hsa-miR-181a-5p, hsa-miR-3655,
hsa-miR-30b-5p, hsa-miR-582-5p, hsa-miR-10b-5p, hsa-miR-623, hsa-miR-5695, hsa-miR-3121-5p, hsa-miR-8056, hsa-miR-519d-5p, hsa-miR-219a-5p, hsa-miR-4433b-5p, hsa-miR-4446-5p, hsa-miR-6715b-3p, hsa-miR-223-5p, hsa-miR-4763-3p, hsa-miR-519e-5p, hsa-miR-3619-5p, hsa-miR-3929, hsa-miR-5700, hsa-miR-6783-5p, hsa-miR-4514, hsa-miR-501-5p, hsa-miR-4635, hsa-miR-4793-5p, hsa-miR-4733-5p, hsa-miR-1236-3p,
hsa-miR-3609, hsa-miR-335-3p, hsa-miR-600, hsa-miR-4722-5p, hsa-miR-3613-3p, hsa-miR-4646-3p, hsa-miR-5196-3p, hsa-miR-6832-3p, hsa-miR-17-5p, hsa-miR-128-3p, hsa-miR-4790-3p, hsa-miR-5047, hsa-miR-6722-3p, hsa-miR-296-5p, hsa-miR-5088-3p, hsa-miR-4513, hsa-miR-1304-3p, hsa-miR-504-3p, hsa-miR-449a, hsa-miR-200a-5p, hsa-miR-6766-3p, hsa-miR-4252, hsa-miR-6715b-5p, hsa-miR-6733-5p, hsa-miR-3185,
hsa-miR-7160-5p, hsa-miR-7106-5p, hsa-miR-374b-5p, hsa-miR-376c-5p, hsa-miR-133b, hsa-miR-31-5p, hsa-miR-552-3p, hsa-miR-4649-3p, hsa-miR-485-5p, hsa-miR-30e-5p, hsa-miR-6513-5p, hsa-miR-761, hsa-miR-4464, hsa-miR-190a-3p, hsa-miR-6716-5p, hsa-miR-548ah-5p, hsa-miR-363-3p, hsa-miR-1264, hsa-miR-6081, hsa-miR-20a-5p, hsa-miR-378a-3p, hsa-miR-410-3p, hsa-miR-5006-3p, hsa-miR-106b-5p, hsa-miR-1301-3p,
hsa-miR-103a-3p, hsa-miR-1915-3p, hsa-miR-4768-3p, hsa-miR-4699-3p, hsa-miR-3913-5p, hsa-miR-30a-3p, hsa-miR-4690-3p, hsa-miR-30c-5p, hsa-miR-106a-5p, hsa-miR-6787-3p, hsa-miR-4692, hsa-miR-200b-5p, hsa-miR-144-3p, hsa-miR-4726-3p, hsa-miR-101-3p, hsa-miR-6079, hsa-miR-4638-5p, hsa-miR-526b-3p, hsa-miR-139-3p, hsa-miR-4742-5p, hsa-miR-2276-5p, hsa-miR-6855-3p, hsa-miR-6741-3p, hsa-miR-6818-3p, hsa-miR-4478,
hsa-miR-139-5p, hsa-miR-642a-5p, hsa-miR-1277-5p, hsa-miR-27b-3p, hsa-miR-4326, hsa-miR-148b-3p, hsa-miR-4291, hsa-miR-135a-5p, hsa-miR-16-5p, hsa-miR-8059, hsa-miR-6856-5p, hsa-miR-4269, hsa-miR-765, hsa-miR-211-5p, hsa-miR-3652, hsa-miR-32-3p, hsa-miR-4284, hsa-miR-4755-5p, hsa-miR-6516-5p, hsa-miR-6758-3p, hsa-miR-6739-5p, hsa-miR-515-5p, hsa-miR-3135b, hsa-miR-20b-5p, hsa-miR-6165,
hsa-miR-5092
